Organism: Homo sapiens
Source: ChEA3 tissue library, cervix
Content: genes co-expressed with the factor in samples of this tissue

Co-expressed genes (300):
KIAA1755 BEX4 PTGER2 SFRP1 ACSS3 TENM4 PDZRN3 LRFN5 MMP16 RSPO1 CORO2B PCDHGA3 NDN TMEM132D COL14A1 DPP4 HYDIN2 DACH1 PCDHGB4 LPAR1 CDH13 PCDHGB7 PCDHGA4 MAPK10 MYO1D
RNF144A PRR16 LRRN4CL GRIA3 FAP PLPP4 LTBP2 CYS1 HEPH FRZB CMTM3 RXFP1 XG LRCH2 PCDHGA11 OLFML3 COL6A3 AKAP19 THBS2 SGCD TMEM252 PCDHGA12 CTSK EMILIN1 STON1
ISLR C14orf132 TSPYL5 GPNMB H2BW2 FNDC4 SPON2 CTSO COL24A1 LUM DACT1 NLGN1 RP11-578F21.10 TMEM200A BRINP1 RBM24 GNA14 COL8A2 PCDHGB3 MDK PAMR1 PCDHB5 NEFM METTL24 TMSB15A
MMP2 ADAM33 PKIG HPSE2 FAM162B CSRNP3 SELENOP PNMA8B CDO1 ALDH1A2 NRP2 MTCL3 NIPAL2 MAF TMEM35A KCND2 MFGE8 TPST1 CLDN11 CNRIP1 DOK5 DCN NR2F2 PCDHGA2 CPXM1
EPS8 SNAP91 GPRASP2 TCF4 C1QTNF5 ABCA6 SGIP1 HOXD13 MEGF10 FMOD SERPING1 SPATA18 MGP PCDHA6 SNCAIP WBP1L TCEAL7 SLC7A8 MOXD1 TCEAL2 DKK3 TRHDE SRPX2 LRRC17 TMEM204
SPHKAP RAB9B COL1A2 PLXDC2 EDA2R MIMS2 COL6A2 PTN SNX9 ITM2B CTHRC1 EVX2 LL0XNC01-240C2.1 AEBP1 AMOT IL33 MAGEH1 PDGFD VAT1L MFAP5 HS3ST3A1 HSPB2 ESR1 WT1 CCDC178
PCDHGB2 DCAF12L2 WNT2 RET MAGEL2 COL21A1 ZNF454 FIBIN HOXD12 RASL12 ADCY8 MICU3 FGF7 MAP1A LAYN STMN2 RND3 GSN ARHGAP24 NAP1L3 MFAP4 HFM1 SULF1 KDR PCDHA3
COL6A1 RSPO2 DNAI3 NR0B1 SERPINF1 TEK LIMS4 PCDHB3 PDGFC C1QTNF7 PDPN ZNF502 MAGED4 KCNK2 C1S MAP6 TCEAL5 TMEFF1 RP11-798K23.5 PRRX1 BMPR2 RIN2 GAS2 CEMIP ANGPTL2
ADGRL4 MXRA8 ST8SIA2 PTGDR ALDH1A1 TMEM215 THY1 HSPB6 CALD1 UBL3 PKD2 PRDM8 LOC100421166 PRKG2 CDH11 ASTN1 PTPN21 FAT3 EFEMP2 ANK2 VIM KIF3C CD248 C1R MAGED4B
LRRN1 ABCA9 RP11-703I16.3 SLC2A10 CCL11 CHRM2 MLPH SERINC1 PRSS35 NFASC GNG8 PTGFR ARMCX1 GREM1 TMOD1 CATSPERT CYBRD1 TRPA1 ANKRD35 MMP23A DIXDC1 MYLK FOXO1 ATP5PBP5 PCDHA7
PLAAT5 GTF2A1L RNF11 SALL1 HSPB2-C11orf52 PLEKHH2 POMC PCDHA2 RCAN2 ADAMTS7 POSTN LOXL1 RAB23 KRTAP1-5 EVC2 TAC1 TBC1D3E CNTNAP3P1 ZEB1 PTGES3P1 GPC6 ANTXR2 MAN1A1 RBMXP4 GSC
B3GALNT2P1 GPRASP1 DCHS1 CLIC4 APPL2 SPOCK1 MITF BGN F2R MYZAP CLIP3 SLC40A1 LRRC66 XPNPEP2 HOXA13 MAP1B FAM131B RGL1 PKIA SNX30 PURG GTF2IP4 ZC2HC1A TRIB2 PLEKHA4

Transcription factor: TSHZ3 (teashirt zinc finger homeobox 3)
